AZIN2-sv
Homo sapiens, LncTarD

Positively regulated targets (1):
- PTEN (phosphatase and tensin homolog): Myocardial infarction, ubiquitination, AKT signaling pathway(-);angiogenesis(-); PMID 30545799

Negatively regulated targets (1):
- TLN1 (talin 1): Myocardial infarction, ubiquitination, angiogenesis(-);myocardial regeneration(-); PMID 30545799
